Gene group: Vacuolar atpase v1 domain catalytic subunits (VHA-V1-CAT)
Species: Drosophila melanogaster
Database: FlyBase gene groups
Identifier: FBgg0001558
Parent terms: subgroup of Atpase-coupled translocases (ATPASETT); subgroup of Vacuolar atpase v1 domain subunits (VHA-V1)

Members (3):
- Vha68-1 (Vacuolar H[+] ATPase 68kD subunit 1)
- Vha68-2 (Vacuolar H[+] ATPase 68 kDa subunit 2)
- Vha68-3 (Vacuolar H[+] ATPase 68kD subunit 3)
